Other alopecia
Homo sapiens, DisGeNET, all sources

UMLS: C0029489
Class: Disease or Syndrome

Score 0.1 to 0.3 (39):
- RUNX1 (RUNX family transcription factor 1)
- EBF1 (EBF transcription factor 1)
- FGF5 (fibroblast growth factor 5)
- EIF3E (eukaryotic translation initiation factor 3 subunit E)
- IRF4 (interferon regulatory factor 4)
- MAPT (microtubule associated protein tau)
- MKLN1 (muskelin 1)
- OPHN1 (oligophrenin 1)
- SRD5A2 (steroid 5 alpha-reductase 2)
- TBX15 (T-box transcription factor 15)
- SSPN (sarcospan)
- SLC14A2 (solute carrier family 14 member 2)
- FAM53B (family with sequence similarity 53 member B)
- EMC2 (ER membrane protein complex subunit 2)
- HDAC9 (histone deacetylase 9)
- EDAR (ectodysplasin A receptor)
- FAF1 (Fas associated factor 1)
- DKK2 (dickkopf Wnt signaling pathway inhibitor 2)
- KLF15 (KLF transcription factor 15)
- MEMO1 (mediator of cell motility 1)
- MRPS22 (mitochondrial ribosomal protein S22)
- THADA (THADA armadillo repeat containing)
- WNT10A (Wnt family member 10A)
- LRMDA (leucine rich melanocyte differentiation associated)
- DPY30 (dpy-30 histone methyltransferase complex regulatory subunit)
- GORAB (golgin, RAB6 interacting)
- DRAIC (downregulated RNA in cancer, inhibitor of cell invasion and migration)
- CIROZ (ciliated left-right organizer protein containing ZP-N domains)
- SPPL2C (signal peptide peptidase like 2C)
- OFCC1 (orofacial cleft 1 candidate 1 (pseudogene))
- LINC00670 (long independently transcribed non-coding RNA 670)
- KANSL1 (KAT8 regulatory NSL complex subunit 1)
- RSPO2 (R-spondin 2)
- MAPT-AS1 (MAPT antisense RNA 1)
- LINC01432 (long independently transcribed non-coding RNA 1432)
- ARL17B (ARF like GTPase 17B)
- HOXD-AS2 (HOXD cluster antisense RNA 2)
- MKLN1-AS (MKLN1 antisense RNA)
- GORAB-AS1 (GORAB antisense RNA 1)
